Organism: Homo sapiens
Source: Human Phenotype Ontology gene annotations

Genes with this phenotype in their diseases (2):
- ESCO2 (establishment of sister chromatid cohesion N-acetyltransferase 2): Roberts-SC phocomelia syndrome (OMIM:268300, 5/8)
- IDH1 (isocitrate dehydrogenase (NADP(+)) 1): Metaphyseal chondromatosis with D-2-hydroxyglutaric aciduria (ORPHA:99646, occasional)

Phenotype: Cavernous hemangioma of the face
Identifier: HP:0007486
Parent terms: is a Cavernous hemangioma
